RNF14 (Homo sapiens): relations recorded in MSigDB transcription factor motif sets

RNF14 has its expression controlled by ATF3; ESRRA; IL10; LEF1; MEIS1; PDX1; POU3F1; REPIN1; RXRA; SREBF1; TGIF1.